Transcription factor: RBPJ (recombination signal binding protein for immunoglobulin kappa J region)
Species: Homo sapiens
Database: ChEA3 tissue library, heart
Content: genes co-expressed with the factor in samples of this tissue

Co-expressed genes (300):
YIPF6, ZNF770, ATG5, GPBP1, AEBP2, PPP4R3A, FBXO45, SNRNP48, RAB33B, UFL1, YME1L1, UBE2D3, NMD3, FMR1, PWWP2A, TRIM23, MAP3K7, CAAP1, TMEM64, DCAF17, RLIG1, YTHDC1, GMCL1, TENT4B, WASL,
TLK1, C11orf58, SUZ12, ATG4C, ITCH, RBM7, MAPK8, AGFG1, TOPORS, CWC22, PJA2, RBM27, CRNKL1, ALG6, BBX, CNOT7, SENP2, KATNA1, URI1, NAA35, RNF170, PIGM, FBXO33, AKAP10, BAG5,
THUMPD1, IREB2, EXOC5, NADK2, LARP1B, POLR1F, PPIG, KLHDC10, BET1, ARL14EP, UBXN7, FBXO22, N4BP1, SREK1IP1, AASDH, NAA30, LMBR1, PRMT9, GGPS1, ATG12, IBTK, EEF1AKMT2, SIRT1, ABHD17B, KMT5B,
PHF20, MOB1B, WDR5B, DCPH1, HDIP1, ABRAXAS2, LYSMD3, CACUL1, SAV1, TSN, ARMC1, WWC2, SLC30A6, PRMT3, BLOC1S5, WDR48, PPIL4, USP7, MTFR1, DCAF10, GNAI1, DNAJC18, RBAK, TMED8, ARID4B,
NEK1, DBR1, FBXO11, GUF1, PRPF39, PRPF40A, RPAP3, VPS54, GPATCH2, ZDHHC17, ACTR8, ZNF12, ABI1, CGGBP1, KLHL9, NAPB, C1orf52, PDCL, GPALPP1, SOCS4, CEP57, PPP2R5E, LRRC40, ZFR, MED7,
SIKE1, EXOSC3, XIAP, AIDA, CYP2R1, PPP1CC, ELF2, VPS4B, EXOC1, CAPN7, DNAJC21, NUDCD1, DUS4L, VPS35, IPO7, ZMYM5, KIF3A, APPBP2, BTBD7, DZIP3, RCOR1, USP9X, SNAPC3, MARCHF6, TRAPPC6B,
UBL3, ESF1, SUDS3, CD2AP, TGDS, ATL2, SEC23IP, CSTF1, DDX18, RSBN1, DRAM2, MTPAP, DDX52, TMEM106B, PLAA, CLPX, NBN, SEPSECS, ANKRA2, ICE2, PRELID3B, LZIC, STX7, TRNT1, SACM1L,
PIK3CA, ARFIP1, ZCCHC9, CDK19, TYW2, ARFGEF1, UFM1, POLG2, ZBED8L, SPIN1, RBMS1, RAB11A, RP11-382A20.3, PALS1, PEX13, CLTC, ING3, SCYL3, CCNT2, ATXN7L1, SEC24B, WDR75, NEDD1, RNF168, MSL2,
TOMM70, RALGPS2, SMAD5, STYX, BBIP1, ESCO1, KIAA1143, KCMF1, ZNF721, GGNBP2, NOC3L, DDX50, ZNHIT6, ZKSCAN5, DYNC1I2, TAF5, GSKIP, RMND1, MYNN, SRFBP1, TMEM33, DNAJC2, MAP2K4, DCAF13, PPIL3,
ZBTB6, ERI2, NKAPD1, NUDCD2, FAM199X, PAQR3, KBTBD7, CARNMT1, CEP20, BFAR, FXR1, SRBD1, ARHGAP12, OSBPL9, SPATA7, RAB2B, HNRNPC, SRP54, WDR20, ZC3H15, NHLRC3, PTAR1, RUFY3, DESI2, SEPTIN10,
TMEM39A, ADAT2, CMTR2, ODR4, C1orf74, OTUD4, VHL, AP1AR, MRPL3, PUS3, BRIX1, TRMT11, SF3B1, SNX5, CUL2, ZBTB24, CCDC174, KCTD3, COG5, LIN54, VIRMA, ZMYM1, ADH5, EIF3A, PEX2,
ZNF138, ARL13B, MED14, OARD1, ZNF610, AP5M1, ZFAND1, RBM26, ARL6, ERI1, BKGD, ARMC8, GORAB, YARS2, JMY, MRPL42, NCBP1, MTMR2, SUB1, YOD1, KBTBD2, WAPL, ARID4A, DENR, ERGIC2
